HCC78
Homo sapiens, Harmonizome dataset CCLE Cell Line Gene Expression Profiles

Set type: cell line
Association: gene-cell line associations by differential expression of gene across cell lines
Measurement: gene expression by microarray

High expression (172):
ROS1, C1orf116, ANKRD13C, TMC5, NLRC5, N4BP1, OGFOD1, NUDT21, PTER, ADGRF1, SEC14L5, CNOT1, UBAP1, DCAF12, SCGB3A2, GOT2, LINC00342, TENT4B, CTSS, BCL10, BBS2, MUC4, JRKL, MAP2K1, SP140L,
CD2AP, CFAP20, CLDN23, BAG3, SOAT1, CYP2B7P, FAXDC2, ZNF468, LMO7, BRCC3, BLID, OAT, EPHX3, PLEKHA6, TICAM1, MAP3K13, MYO6, EXPH5, NAT1, SGMS2, VPS35, GLS, OR10H1, ZNF319, CTNNA1,
PPARD, MUC16, IDS, CD47, FLJ23867, CXCL17, IFNE, MAB21L4, EMP2, CNEP1R1, ELF3, NKX2-1-AS1, DUSP14, FPGT, TRIM11, HARS2, ORC6, ZNF597, RNF169, HCP5, LAMA3, PEG10, CCDC87, AP2B1, CST6,
MIEF2, PRRC2C, MC2R, STEAP4, ZZZ3, RAB11FIP1, OR10A5, POLR2C, RNF213, COXFA4L3, SFTA2, ARHGAP20, TMOD3, DTX3L, RSPRY1, TOR1AIP2, KATNB1, DIAPH1, ATP10A, QTRT2, AFF4, LRRC4, TAS2R16, ALG1, TXNDC17,
RHBDL2, EED, LOC440434, SPNS2, ITFG1, CAPN8, NPLOC4, USB1, FBXO28, SLC30A8, MYBPH, MUC20, CLCF1, MERTK, NUP93, STK32A, GOSR1, QSOX1, WFDC10B, EXOC8, CD274, ETV7, CYP2C9, YOD1, CFLAR,
SHCBP1, ST14, ALDH7A1, MYO5B, VWA5A, C14orf39, CD55, ZNF765, MSANTD1, TREML4, VEZT, ARHGEF26, PTPRH, SCEL, SLC39A1, BRIP1, DNAJC13, MIGA1, TIPARP-AS1, OR1A1, SLC38A7, LINC00901, SPATA6L, MISP, FAF2,
ZNF185, TJP1, SLFN13, USP33, CRB3, PHKB, TNFAIP3, LOC100505918, FBXO32, AKTIP, ZDHHC9, CXCL16, KRT7, PRKCZ, LPP, CFAP96, RC3H1, GPATCH2, COQ9, HS6ST2, ZNF304, ESCO2

Low expression (96):
GIPR, LINC00475, ZNF555, PEPD, ABHD6, GPC2, CDH20, ZNF775, SEMA6B, LINC00485, FYB2, FAM171A2, CA3, PHOSPHO1, LPCAT3, ZGLP1, STK40, RNF180, GNL1, TRPM8, SMARCD1, FAM47C, RXFP2, LIPC, ZNF527,
TCEA2, ZBTB45, DPF1, PRAM1, SCARF2, F10, FAM3D, FAM9C, RAB8B, NELFCD, SHANK2-AS3, TMEM260, ST3GAL2, PPT2, DCAKD, TRIM9, ATP2B1, SELENOH, ARHGEF37, PHLDB3, PLA2G4F, SPACA6, IFT140, FLYWCH2, TRIM63,
ADGRV1, TNRC6C, ANKRD30B, MAMDC4, RSPH4A, ETFB, NXF5, FUOM, RAB9BP1, MARCO, DMRT3, MYCN, ZFP14, ADAMTSL5, PURG, TMEM60, LAMTOR4, GOT1L1, LEP, VAPB, WFDC5, ZNF90, FABP4, LOC100505942, TMEM268,
SLC43A2, SLC5A12, RFX2, KRT24, SDK2, BEST3, GRK4, RPS6KA6, CARD19, TLE6, CFAP92, LILRB5, PDE7B, IGLV3-10, C1QTNF7, LRAT, ANKDD1A, APOBR, GLI2, LRRC71, DCDC2B
